# negative regulation of production of molecular mediator of immune response

Organism: Homo sapiens
Source: Harmonizome dataset GO Biological Process Annotations
Set type: biological process
Association: gene-biological process associations from curated gene annotations
Measurement: association by literature curation

Any process that stops, prevents, or reduces the frequency, rate, or extent of the production of molecular mediator of immune response. (Gene Ontology, GO_0002701)

Genes (22):
BST2, TGFB1, IL10, HMOX1, TGFB2, VSIR, ANGPT1, APOA1, TNF, IFNA2, IL33, BCL6, IRAK3, NDFIP1, FOXP3, APOA2, IFNB1, LILRB1, JAK3, THOC1, XCL1, TGFB3

Link: http://amigo.geneontology.org/amigo/term/GO:0002701
